Duchenne muscular dystrophy
Homo sapiens, GenCC gene-disease validity submissions

Identifier: MONDO:0010679

Genes (1):
- DMD (dystrophin): definitive (x-linked, Ambry Genetics); strong (x-linked, Labcorp Genetics (formerly Invitae)) PMID:16770791 PMID:19367636; supportive (x-linked, Orphanet); definitive (x-linked, G2P) PMID:1301174 PMID:1307253; 1 more
